Organism: Xenopus laevis
Source: Gene Ontology annotations
Aspect: cellular component
Evidence codes: IEA electronic annotation

Genes annotated directly: part of, IEA (7):
scn1a.S, scn1b.L, scn1b.S, scn3b.L, scn3b.S, scn5a.L, scn5a.S

GO term: voltage-gated sodium channel complex
A sodium channel in a cell membrane whose opening is governed by the membrane potential.
Identifier: GO:0001518
Synonyms: voltage gated sodium channel complex; voltage-dependent sodium channel complex; voltage-sensitive sodium channel complex
Parent terms: is a sodium channel complex; is a plasma membrane protein complex
